retinal detachment
Xenopus tropicalis, Alliance of Genome Resources disease annotations

Separation of the inner layers of the retina (neural retina) from the pigment epithelium. Retinal detachment occurs more commonly in men than in women, in eyes with degenerative myopia, in aging and in aphakia. It may occur after an uncomplicated cataract extraction, but it is seen more often if vitreous humor has been lost during surgery. (Dorland, 27th ed; Newell, Ophthalmology: Principles and Concepts, 7th ed, p310-12).

Identifier: DOID:5327
Synonyms: Retinal Detachments; Retinal Pigment Epithelial Detachment
Parent terms: is a retinal disease
Evidence codes: IEA electronic annotation

Associated genes (21):
- aifm1 (apoptosis inducing factor, mitochondria associated 1): marker via orthology, IEA based on Aifm1 (Rno)
- apoa4 (apolipoprotein A4): marker via orthology, IEA based on APOA4 (Hsa)
- bnip3 (BCL2/adenovirus E1B 19kDa interacting protein 3): marker via orthology, IEA based on Bnip3 (Rno)
- casp10 (caspase 10): marker via orthology, IEA based on Casp8 (Rno)
- casp8 (caspase 8): marker via orthology, IEA based on Casp8 (Rno)
- cfh (complement factor H): implicated via orthology, IEA based on CFH (Hsa)
- col2a1 (collagen, type II, alpha 1): implicated via orthology, IEA based on COL2A1 (Hsa)
- cryba1 (crystallin beta A1): implicated via orthology, IEA based on Cryba1 (Rno)
- edn1 (endothelin 1): marker via orthology, IEA based on EDN1 (Hsa)
- epo (erythropoietin): marker via orthology, IEA based on Epo (Rno)
- epor (erythropoietin receptor): marker via orthology, IEA based on Epor (Rno)
- fas (Fas cell surface death receptor): marker via orthology, IEA based on Fas (Rno)
- fgfr1 (fibroblast growth factor receptor 1): marker via orthology, IEA based on Fgfr1 (Rno)
- il6 (interleukin 6): marker via orthology, IEA based on IL6 (Hsa)
- jak2 (Janus kinase 2 (a protein tyrosine kinase)): implicated via orthology, IEA based on Jak2 (Rno)
- LOC100497496 (coagulation factor XIII B chain): implicated via orthology, IEA based on CFH (Hsa)
- map1lc3a (microtubule associated protein 1 light chain 3 alpha): marker via orthology, IEA based on Map1lc3a (Rno)
- ntrk1 (neurotrophic receptor tyrosine kinase 1): marker via orthology, IEA based on Ntrk1 (Rno)
- prkcq (protein kinase C theta): implicated via orthology, IEA based on Prkcq (Mmu)
- svep1l (sushi, von Willebrand factor type A, EGF and pentraxin domain containing 1 like): implicated via orthology, IEA based on CFH (Hsa)
- tnf (tumor necrosis factor): implicated via orthology, IEA based on Tnf (Rno)
